Organism: Mus musculus
Source: miEAA, miRTarBase mature

microRNAs (2):
- mmu-miR-340-5p
- mmu-miR-30e-5p

microRNA set: Col9a3
